Gene set: regulation of apoptotic process involved in development (GO:1904748)
Species: Caenorhabditis elegans
Database: WormEnrichr library GO Biological Process 2018
Set type: genes annotated to a Gene Ontology biological process

Genes (12):
arf-1 ced-1 ced-3 ced-4 ced-6 ced-7 csp-1 csp-2 csp-3 egl-1 pig-1 strd-1
